microRNA set: CAGCUCC
Species: Mus musculus
Database: miEAA, miRBase Seed family mature

microRNAs (1):
- mmu-miR-337-3p
